# transaldolase activity

Organism: Candidozyma auris
Source: Gene Ontology annotations
Aspect: molecular function
Evidence codes: IEA electronic annotation

Catalysis of the reaction: sedoheptulose 7-phosphate + D-glyceraldehyde 3-phosphate = D-erythrose 4-phosphate + D-fructose 6-phosphate.

Genes annotated directly (1):
- CJI97_005310: enables, IEA

Identifier: GO:0004801
Synonyms: sedoheptulose-7-phosphate:D-glyceraldehyde-3-phosphate glyceronetransferase activity
Parent terms: is a transketolase or transaldolase activity
